Organism: Mus musculus
Source: Alliance of Genome Resources disease annotations
Evidence codes: TAS traceable author statement

Associated genes (1):
- Tmem207 (transmembrane protein 207): implicated, TAS (Tg(Tff3-Tmem207)1Tamo) PMID:25305140

Disease: epidermal appendage tumor
Identifier: DOID:2433
Synonyms: neoplasm of skin with adnexal differentiation; neoplasm of the skin appendage; skin appendage tumour
Parent terms: is a skin benign neoplasm
